# cellular response to transforming growth factor beta stimulus

Organism: Mus musculus
Source: Gene Ontology annotations
Aspect: biological process
Evidence codes: IDA direct assay; IEA electronic annotation; IEP expression pattern; IGI genetic interaction; IMP mutant phenotype; ISO sequence orthology; ISS sequence or structural similarity

Any process that results in a change in state or activity of a cell (in terms of movement, secretion, enzyme production, gene expression, etc.) as a result of a transforming growth factor beta stimulus.

Genes annotated directly (28):
- Acvrl1 (activin A receptor, type II-like 1): involved in, IDA (occurs in chondrocyte) PMID:19494318; IEA; ISO
- Cav1 (caveolin 1, caveolae protein): acts upstream of or within, IMP PMID:21829547
- Col4a2 (collagen, type IV, alpha 2): involved in, IEP PMID:17525254
- Dab2 (disabled 2, mitogen-responsive phosphoprotein): involved in, IDA PMID:15734730; IDA PMID:15894542
- Dlx1 (distal-less homeobox 1): involved in, ISS; IEA; ISO
- Epb41l5 (erythrocyte membrane protein band 4.1 like 5): acts upstream of or within, IDA PMID:18794329
- Fyn (Fyn proto-oncogene, Src family tyrosine kinase): acts upstream of or within, IGI with Src PMID:21829547; IGI with Yes1 PMID:21829547
- Hyal2 (hyaluronoglucosaminidase 2): involved in, IDA PMID:19366691; IEA; ISO
- Mef2c (myocyte enhancer factor 2C): involved in, ISS; ISO
- Mir155 (microRNA 155): acts upstream of or within, IEP PMID:24391219
- Mir192 (microRNA 192): acts upstream of or within, IGI with Mir215 PMID:20393144
- Mir21a (microRNA 21a): acts upstream of or within, IEP PMID:24391219
- Nfkbiz (nuclear factor of kappa light polypeptide gene enhancer in B cells inhibitor, zeta): involved in, IMP PMID:26019294
- Ppm1a (protein phosphatase 1A, magnesium dependent, alpha isoform): acts upstream of or within, IDA PMID:21829547
- Ptk2 (PTK2 protein tyrosine kinase 2): acts upstream of or within, IDA PMID:21829547
- Runx1 (runt related transcription factor 1): acts upstream of or within, IDA PMID:23861879
- Scx (scleraxis scleraxis bHLH transcription factor): involved in, IEP PMID:18498113; IEP PMID:9328840
- Serpine1 (serine (or cysteine) peptidase inhibitor, clade E, member 1): acts upstream of or within, IDA PMID:21829547
- Sox9 (SRY (sex determining region Y)-box 9): involved in, IEP PMID:17525254; IEA; ISO
- Src (src proto-oncogene, non-receptor tyrosine kinase): acts upstream of or within, IGI with Fyn PMID:21829547; IGI with Yes1 PMID:21829547
- Tgfb1 (transforming growth factor, beta 1): acts upstream of or within, IDA PMID:23861879 | involved in, IEA; ISO
- Tgfbr1 (transforming growth factor, beta receptor I): involved in, IDA (occurs in chondrocyte) PMID:19494318; IEA; ISO
- Usp9x (ubiquitin specific peptidase 9, X chromosome): acts upstream of or within, IMP PMID:23861879
- Wwox (WW domain-containing oxidoreductase): involved in, IDA PMID:19366691; IEA; ISO
- Xcl1 (chemokine (C motif) ligand 1): involved in, IDA PMID:9013979
- Yes1 (YES proto-oncogene 1, Src family tyrosine kinase): acts upstream of or within, IGI with Fyn PMID:21829547; IGI with Src PMID:21829547
- Zfp36l1 (zinc finger protein 36, C3H type-like 1): involved in, ISS; IEA; ISO
- Zfp36l2 (zinc finger protein 36, C3H type-like 2): involved in, ISS; IEA; ISO

Genes annotated directly: involved in, IEA (24):
- Abl1 (Abl proto-oncogene 1, non-receptor tyrosine kinase)
- Acta2 (actin alpha 2, smooth muscle, aorta)
- Ccr1 (C-C motif chemokine receptor 1)
- Cldn1 (claudin 1)
- Col1a1 (collagen, type I, alpha 1)
- Creb1 (cAMP responsive element binding protein 1)
- Ddr2 (discoidin domain receptor family, member 2)
- Edn1 (endothelin 1)
- Fbn1 (fibrillin 1)
- Fos (Fos proto-oncogene, AP-1 transcription factor subunit)
- Isl1 (ISL1 transcription factor, LIM/homeodomain)
- Kdm6a (lysine (K)-specific demethylase 6A)
- Pak2 (p21 (RAC1) activated kinase 2)
- Pde3a (phosphodiesterase 3A, cGMP inhibited)
- Penk (preproenkephalin)
- Postn (periostin, osteoblast specific factor)
- Sfrp1 (secreted frizzled-related protein 1)
- Snrnp70 (small nuclear ribonucleoprotein 70 (U1))
- Star (steroidogenic acute regulatory protein)
- Wnt10a (WNT family member 10A)
- Wnt2 (WNT family member 2)
- Wnt4 (WNT family member 4)
- Wnt5a (WNT family member 5A)
- Wnt7a (WNT family member 7A)

Genes annotated directly: involved in, IEA; ISO (6):
Smad3, Crkl, Mapk7, Ankrd1, Nr3c1, Smad4

Genes annotated directly: involved in, ISO; IEA (8):
- Actr3 (ARP3 actin-related protein 3)
- Akr1c18 (aldo-keto reductase family 1, member C18)
- Apaf1 (apoptotic peptidase activating factor 1)
- Crk (Crk proto-oncogene, adaptor protein)
- Kmt2a (lysine (K)-specific methyltransferase 2A)
- Map3k7 (mitogen-activated protein kinase kinase kinase 7)
- Pdgfd (platelet-derived growth factor, D polypeptide)
- Stk16 (serine/threonine kinase 16)

Genes annotated directly: involved in, ISO (8):
Dbn1, Dnmt1, Igf1r, Nos3, Pdcd5, Ppargc1a, Sox5, Sox6

Further genes annotated to more specific terms (88):
- Il13ra2 (interleukin 13 receptor, alpha 2)
- Parp1 (poly (ADP-ribose) polymerase family, member 1)
- Arrb2 (arrestin, beta 2)
- Lgals9 (lectin, galactose binding, soluble 9)
- Zyx (zyxin)
- Tab1 (TGF-beta activated kinase 1/MAP3K7 binding protein 1)
- Amhr2 (anti-Mullerian hormone type 2 receptor)
- Bmp2 (bone morphogenetic protein 2)
- Hpgd (hydroxyprostaglandin dehydrogenase 15 (NAD))
- Spi1 (Spi-1 proto-oncogene)
- Map3k1 (mitogen-activated protein kinase kinase kinase 1)
- Tnrc6c (trinucleotide repeat containing 6c)
- Eid2 (EP300 interacting inhibitor of differentiation 2)
- Sirt1 (sirtuin 1)
- Col3a1 (collagen, type III, alpha 1)
- Usp15 (ubiquitin specific peptidase 15)
- Adam9 (ADAM metallopeptidase domain 9)
- Mir145a (microRNA 145a)
- Ero1a (endoplasmic reticulum oxidoreductase 1 alpha)
- Smad1 (SMAD family member 1)
- Bambi (BMP and activin membrane-bound inhibitor)
- Mir145b (microRNA 145b)
- Lrrc32 (leucine rich repeat containing 32)
- Bmpr1a (bone morphogenetic protein receptor, type 1A)
- Ltbp1 (latent transforming growth factor beta binding protein 1)
- Pxn (paxillin)
- Selenon (selenoprotein N)
- Skil (SKI-like proto-oncogene)
- Zfyve9 (zinc finger, FYVE domain containing 9)
- Ccn3 (cellular communication network factor 3)
- Cdkn2b (cyclin dependent kinase inhibitor 2B)
- Pml (promyelocytic leukemia)
- Dcp1a (decapping mRNA 1A)
- Wfikkn1 (WAP, FS, Ig, KU, and NTR-containing protein 1)
- Fermt2 (fermitin family member 2)
- Atf3 (activating transcription factor 3)
- Bmp8b (bone morphogenetic protein 8b)
- Foxh1 (forkhead box H1)
- Gdnf (glial cell line derived neurotrophic factor)
- Zmiz1 (zinc finger, MIZ-type containing 1)
- Fut8 (fucosyltransferase 8)
- Itgb6 (integrin beta 6)
- Eng (endoglin)
- Smad2 (SMAD family member 2)
- Ptprk (protein tyrosine phosphatase receptor type K)
- Gcnt2 (glucosaminyl (N-acetyl) transferase 2)
- Hipk2 (homeodomain interacting protein kinase 2)
- Wfikkn2 (WAP, follistatin/kazal, immunoglobulin, kunitz and netrin domain containing 2)
- Col1a2 (collagen, type I, alpha 2)
- Ccl2 (C-C motif chemokine ligand 2)
- Smad5 (SMAD family member 5)
- Nlk (nemo like kinase)
- Appl1 (adaptor protein, phosphotyrosine interaction, PH domain and leucine zipper containing 1)
- Appl2 (adaptor protein, phosphotyrosine interaction, PH domain and leucine zipper containing 2)
- Cldn5 (claudin 5)
- Acvr1 (activin A receptor, type 1)
- Cited1 (Cbp/p300-interacting transactivator with Glu/Asp-rich carboxy-terminal domain 1)
- Tgfb2 (transforming growth factor, beta 2)
- Smad9 (SMAD family member 9)
- Acvr1c (activin A receptor, type IC)
- Smad7 (SMAD family member 7)
- Tgfbr2 (transforming growth factor, beta receptor II)
- Rgcc (regulator of cell cycle)
- Bmpr1b (bone morphogenetic protein receptor, type 1B)
- Stat3 (signal transducer and activator of transcription 3)
- Bmp8a (bone morphogenetic protein 8a)
- Itgb8 (integrin beta 8)
- Dusp22 (dual specificity phosphatase 22)
- Mstn (myostatin)
- Nodal (nodal growth differentiation factor)
- Fshb (follicle stimulating hormone beta)
- Itgb5 (integrin beta 5)
- Gdf11 (growth differentiation factor 11)
- Trp53 (transformation related protein 53)
- Arap1 (ArfGAP with RhoGAP domain, ankyrin repeat and PH domain 1)
- Cdh5 (cadherin 5)
- Cytl1 (cytokine-like 1)
- Il13 (interleukin 13)
- Tgfb3 (transforming growth factor, beta 3)
- Mir143 (microRNA 143)
- Ltbp4 (latent transforming growth factor beta binding protein 4)
- Tgfbr3 (transforming growth factor, beta receptor III)
- Cited2 (Cbp/p300-interacting transactivator, with Glu/Asp-rich carboxy-terminal domain, 2)
- Ltbp3 (latent transforming growth factor beta binding protein 3)
- Ndp (Norrie disease (pseudoglioma) (human))
- Lrp1 (low density lipoprotein receptor-related protein 1)
- Tgfbr3l (transforming growth factor, beta receptor III-like)
- Jun (Jun proto-oncogene, AP-1 transcription factor subunit)

Identifier: GO:0071560
Synonyms: cellular response to TGF-beta stimulus; cellular response to TGFbeta stimulus
Parent terms: is a cellular response to growth factor stimulus; is a response to transforming growth factor beta
Child terms with annotated genes: transforming growth factor beta receptor signaling pathway (100)
